Organism: Homo sapiens
Source: DisGeNET, curated associations
Class: Disease or Syndrome

Associated genes (5):
- FLT4 (fms related receptor tyrosine kinase 4): score 0.80; CTD, GENOMICS_ENGLAND, UNIPROT; 11 papers
- CELSR1 (cadherin EGF LAG seven-pass G-type receptor 1): score 0.40; GENOMICS_ENGLAND; 1 papers
- VEGFC (vascular endothelial growth factor C): score 0.35; ORPHANET; 1 papers
- GATA2 (GATA binding protein 2): score 0.34; CTD; 1 papers
- GJC2 (gap junction protein gamma 2): score 0.31; ORPHANET; 2 papers

Disease: Milroy Disease
UMLS: C1704423
